Organism: Mus musculus
Source: Alliance of Genome Resources disease annotations
Evidence codes: IEA electronic annotation

Associated genes (1):
- Bnip1 (BCL2/adenovirus E1B interacting protein 1): implicated via orthology, IEA based on BNIP1 (Hsa)

Disease: spondyloepiphyseal dysplasia, Holling type
A spondyloepiphyseal dysplasia characterized by disproportionate short stature and abnormalities of both the axial and appendicular skeleton with epiphyseal anomalies most prominent that has material basis in homozygous mutation in the BNIP1 gene on chromosome 5q35.
Identifier: DOID:0070825
Synonyms: SEDH
Parent terms: is a autosomal recessive disease; is a spondyloepiphyseal dysplasia
